Phenotype: ovary fibrosis
Species: Mus musculus
Database: Mouse Genome Informatics, Mammalian Phenotype annotations of single-gene genotypes
Description: invasion of fibrous connective tissue into the ovary, often resulting from inflammation or injury
Identifier: MP:0013607
Synonyms: fibrotic ovaries; fibrotic ovary; ovarian fibrosis
Parent terms: is a abnormal ovary morphology

Genes whose perturbation gives this phenotype (3):
- Lhx8 (LIM homeobox protein 8): Lhx8<tm1Lmgd>/Lhx8<tm1Lmgd> PMID:29329412
- Cdh5 (cadherin 5): Cdh5<tm1.1Ics>/Cdh5<tm1.1Ics> PMID:24858856
- Rad21l (RAD21-like (S. pombe)): Rad21l<tm1Amp>/Rad21l<tm1Amp> PMID:21743440
